Organism: Canis lupus familiaris
Source: Gene Ontology annotations
Aspect: molecular function
Evidence codes: IEA electronic annotation

Genes annotated directly (2):
- BLM (BLM RecQ like helicase): enables, IEA
- WRN (WRN RecQ like helicase): enables, IEA

GO term: 8-hydroxy-2'-deoxyguanosine DNA binding
Binding to 8-hydroxy-2'-deoxyguanosine an oxidized purine residue found in damaged DNA.
Identifier: GO:1905773
Parent terms: is a oxidized purine DNA binding
